BTAF1
Homo sapiens, Enrichr library BioPlex 2017

Set type: proteins that physically interact with the named protein or belong to its complex
Resource: http://bioplex.hms.harvard.edu/

Genes (16):
APLNR, BSG, C5AR2, CD83, EDNRB, EPHA1, FZD10, GRPR, HTR2C, LPAR4, MAS1, NPY2R, RHOT2, SIGLECL1, SLC15A1, VIPR2
